hypogonadotropic hypogonadism 11 with or without anosmia
Drosophila melanogaster, Alliance of Genome Resources disease annotations

A hypogonadotropic hypogonadism that has material basis in homozygous mutation in the TACR3 gene on chromosome 4q24.

Identifier: DOID:0090071
Synonyms: HH11; TACR3-related condition
Parent terms: is a autosomal recessive disease; is a hypogonadotropic hypogonadism; is a Olfaction Disorders
Evidence codes: IEA electronic annotation

Associated genes (1):
- TkR99D (Tachykinin-like receptor at 99D): implicated via orthology, IEA based on TACR3 (Hsa), Tacr3 (Mmu)
